HP_RESPIRATORY_FAILURE
Homo sapiens, MSigDB 2026.2.Hs, Human Phenotype Ontology

Respiratory failure. A severe form of respiratory insufficiency characterized by inadequate gas exchange such that the levels of oxygen or carbon dioxide cannot be maintained within normal limits. [https://orcid.org/0000-0002-0736-9199]

Exact source: HP:0002878

Members (272):
ABCA3, ACTA1, ACVR1, AGTPBP1, AHCY, ALG1, AMT, ANG, ANXA11, ASAH1, ASCC1, ATAD1, ATXN1, ATXN2, BCHE, BICD2, BLM, BOLA3, BRWD1, BSCL2, CCDC39, CCDC40, CCNF, CCNO, CDC45,
CDC6, CDT1, CFAP221, CFAP298, CFAP300, CFAP410, CFAP74, CHCHD10, CHMP2B, CLPB, CLXN, CNTNAP1, COL12A1, COL6A1, COL6A2, COL6A3, COX10, COX15, COX6B1, COX7B, CPT2, CRYAB, CSPP1, CTSD, DAG1,
DAO, DAW1, DCTN1, DLK1, DMD, DMRT2, DNAAF1, DNAAF11, DNAAF19, DNAAF2, DNAAF3, DNAAF4, DNAAF5, DNAAF6, DNAH1, DNAH11, DNAH5, DNAH7, DNAH9, DNAI1, DNAI2, DNAJB13, DNAJB4, DNAL1, DNM1L,
DRC1, DRC2, DRC4, DSP, DST, DTYMK, DZIP1L, ECHS1, ERBB3, ERBB4, EXOSC3, EXOSC8, EXOSC9, FAM20C, FARSB, FASTKD2, FDXR, FGFR3, FHL1, FIG4, FKRP, FLNA, FOXJ1, FREM2, FUS,
GAA, GALC, GAS2L2, GATA2, GFRA1, GLE1, GLS, GLT8D1, GMNN, GMPPB, GOSR2, GTPBP3, HACD1, HADHA, HADHB, HCCS, HCK, HMOX1, HNRNPA1, HRAS, HSPB8, HTRA2, HYDIN, IARS2, IBA57,
IFIH1, IFNG, IFT81, IGHMBP2, INVS, IRF4, ITGA7, JUP, KARS1, KLHL40, KLHL41, LAMA2, LAMA3, LAMB3, LAMC2, LARGE1, LBX1, LGI1, LMOD3, LRP12, LRPPRC, LRRC56, LTBP3, LYRM7, MAP3K20,
MATR3, MCIDAS, MCM4, MDGA2, MED11, MEG3, MEGF10, MGME1, MICOS13, MT-TN, MT-TS1, MTR, MTTP, MYL1, MYL2, MYOT, NAXE, NBN, NDUFAF2, NDUFAF3, NDUFB11, NDUFB8, NDUFS4, NEB, NEFH,
NEK1, NEK10, NFS1, NFU1, NKX2-1, NME5, NME8, NPC2, NUP188, NUTM2B-AS1, ODAD1, ODAD2, ODAD3, ODAD4, OFD1, OPTN, ORC1, ORC4, ORC6, OSTM1, PDCD1, PDHA1, PEX6, PFN1, PIGA,
PKHD1, PLP1, POMT1, POMT2, PRPH, PSAP, PTCD3, PTCRA, RMND1, RNF168, RNU4ATAC, RNU6ATAC, RPGR, RSPH1, RSPH3, RSPH4A, RSPH9, RTL1, RYR1, SARS2, SCO1, SCO2, SEL1L, SELENON, SFTPB,
SFTPC, SLC25A26, SLC25A46, SLC2A10, SLC34A2, SLC6A9, SMAD4, SMN1, SMPD1, SOD1, SON, SPAG1, SPEF2, SQSTM1, STK36, SUCLG1, SURF1, TACO1, TAF15, TAMM41, TARDBP, TBCD, TBK1, TFG, TMEM63B,
TMEM70, TPI1, TPM2, TPM3, TREM2, TRMT10C, TRPV4, TSC1, TSC2, TSEN54, TSFM, TTC12, TTN, TUFM, UBE3B, UBQLN2, UNC13A, VAPB, VCP, VRK1, ZFPM2, ZMYND10
